Disease: linear skin defects with multiple congenital anomalies 2
Species: Xenopus tropicalis
Database: Alliance of Genome Resources disease annotations
Description: A linear skin defects with multiple congenital anomalies characterized by linear skin defects, microcephaly, facial dysmorphism, and other congenital anomalies that has material basis in heterozygous mutation in the COX7B gene on chromosome Xq21.1.
Identifier: DOID:0111877
Synonyms: APLCC; COX7B-RELATED CONDITION; LSDMCA2; reticulolinear aplasia cutis congenita with microcephaly, facial dysmorphism, and other congenital anomalies
Parent terms: is a X-linked dominant disease; is a MLS syndrome; is a microcephaly; is a ectodermal dysplasia; is a Craniofacial Abnormalities
Evidence codes: IEA electronic annotation

Associated genes (1):
- cox7b (cytochrome c oxidase subunit VIIb): implicated via orthology, IEA based on COX7B (Hsa)
